CORNEAL HYSTERESIS
Homo sapiens, Enrichr library GWAS Catalog 2025

Set type: genes mapped to variants associated with a trait
Resource: https://www.ebi.ac.uk/gwas

Genes (12):
- ABCA10 (ATP binding cassette subfamily A member 10)
- ABCA6 (ATP binding cassette subfamily A member 6)
- ADAMTS8 (ADAM metallopeptidase with thrombospondin type 1 motif 8)
- ANAPC1 (anaphase promoting complex subunit 1)
- COL6A1 (collagen type VI alpha 1 chain)
- FNDC3B (fibronectin type III domain containing 3B)
- FOXO1 (forkhead box O1)
- MOCS2 (molybdenum cofactor synthesis 2)
- MPDZ (multiple PDZ domain crumbs cell polarity complex component)
- TBX2 (T-box transcription factor 2)
- TCF4 (transcription factor 4)
- ZNF469 (zinc finger protein 469)
